GO term: negative regulation of non-canonical inflammasome complex assembly
Species: Homo sapiens
Database: Gene Ontology annotations
Description: Any process that stops, prevents or reduces the frequency, rate or extent of non-canonical inflammasome complex assembly.
Identifier: GO:0160076
Parent terms: is a negative regulation of protein-containing complex assembly; part of negative regulation of inflammasome-mediated signaling pathway
Regulates: negatively regulates non-canonical inflammasome complex assembly
Aspect: biological process
Evidence codes: IDA direct assay

Genes annotated directly (1):
- OGT (O-linked N-acetylglucosamine (GlcNAc) transferase): involved in, IDA PMID:37962578
